Organism: Rattus norvegicus
Source: Gene Ontology annotations
Aspect: biological process
Evidence codes: IBA biological aspect of ancestor; IEA electronic annotation; ISO sequence orthology; ISS sequence or structural similarity

Genes annotated directly (8):
- Pax7 (paired box 7): acts upstream of or within, ISO
- Setd5 (SET domain containing 5): involved in, IEA; ISO
- Mki67 (marker of proliferation Ki-67): involved in, ISO
- Ssrp1 (structure specific recognition protein 1): involved in, IBA; ISO
- Hnrnpu (heterogeneous nuclear ribonucleoprotein U): involved in, ISS; ISO
- Lsm11 (LSM11, U7 small nuclear RNA associated): involved in, ISO
- Mllt3 (MLLT3, super elongation complex subunit): involved in, IEA; ISO
- Setd1a (SET domain containing 1A, histone lysine methyltransferase): involved in, IEA; ISO

Further genes annotated to more specific terms (19):
Asb7, Cdk1, Cdk2, Dnmt3l, Dyrk1a, Elane, Eri1, Eri2, Eri3, Kdm1a, Kmt2a, L3mbtl3, Padi4, Phf2, Phf8, Rlf, Samd1, Tal1, Tpr

GO term: regulation of chromatin organization
Any process that modulates the frequency, rate or extent of chromatin organization.
Identifier: GO:1902275
Synonyms: regulation of chromatin organisation; regulation of establishment or maintenance of chromatin architecture
Parent terms: is a regulation of cellular component organization
Regulates: regulates chromatin organization
Child terms with annotated genes: regulation of heterochromatin organization (15); negative regulation of chromatin organization (14); positive regulation of chromatin organization (3)
